Organism: Homo sapiens
Source: Harmonizome dataset HPO Gene-Disease Associations
Set type: phenotype
Association: gene-phenotype associations by mapping disease genes to disease phenotypes
Measurement: association by data aggregation

Genes (87):
- ABCD3 (ATP binding cassette subfamily D member 3)
- AMACR (alpha-methylacyl-CoA racemase)
- ANKRD11 (ankyrin repeat domain 11)
- ARID1A (AT-rich interaction domain 1A)
- ARID1B (AT-rich interaction domain 1B)
- ATR (ATR checkpoint kinase)
- B3GLCT (beta 3-glucosyltransferase)
- B4GALT7 (beta-1,4-galactosyltransferase 7)
- BMP4 (bone morphogenetic protein 4)
- CCBE1 (collagen and calcium binding EGF domains 1)
- CD96 (CD96 molecule)
- CHST3 (carbohydrate sulfotransferase 3)
- CREBBP (CREB binding lysine acetyltransferase)
- DDX11 (DEAD/H-box helicase 11)
- DIS3L2 (DIS3 like 3'-5' exoribonuclease 2)
- DOCK6 (dedicator of cytokinesis 6)
- DPAGT1 (dolichyl-phosphate N-acetylglucosaminephosphotransferase 1)
- EHMT1 (euchromatic histone lysine methyltransferase 1)
- ESCO2 (establishment of sister chromatid cohesion N-acetyltransferase 2)
- EXT1 (exostosin glycosyltransferase 1)
- FGD1 (FYVE, RhoGEF and PH domain containing 1)
- FGF9 (fibroblast growth factor 9)
- FGFR2 (fibroblast growth factor receptor 2)
- FGFR3 (fibroblast growth factor receptor 3)
- FIG4 (FIG4 phosphoinositide 5-phosphatase)
- FNBP4 (formin binding protein 4)
- G6PC3 (glucose-6-phosphatase catalytic subunit 3)
- GATA1 (GATA binding protein 1)
- GDF5 (growth differentiation factor 5)
- HDAC4 (histone deacetylase 4)
- HDAC8 (histone deacetylase 8)
- IFT122 (intraflagellar transport 122)
- KAT6B (lysine acetyltransferase 6B)
- LIFR (LIF receptor subunit alpha)
- MED12 (mediator complex subunit 12)
- MYH3 (myosin heavy chain 3)
- NBAS (NBAS subunit of NRZ tethering complex)
- NECTIN1 (nectin cell adhesion molecule 1)
- NIPBL (NIPBL cohesin loading factor)
- NOG (noggin)
- OFD1 (OFD1 centriole and centriolar satellite protein)
- PEPD (peptidase D)
- PEX1 (peroxisomal biogenesis factor 1)
- PEX10 (peroxisomal biogenesis factor 10)
- PEX11B (peroxisomal biogenesis factor 11 beta)
- PEX12 (peroxisomal biogenesis factor 12)
- PEX13 (peroxisomal biogenesis factor 13)
- PEX14 (peroxisomal biogenesis factor 14)
- PEX16 (peroxisomal biogenesis factor 16)
- PEX19 (peroxisomal biogenesis factor 19)
- PEX2 (peroxisomal biogenesis factor 2)
- PEX26 (peroxisomal biogenesis factor 26)
- PEX3 (peroxisomal biogenesis factor 3)
- PEX5 (peroxisomal biogenesis factor 5)
- PEX6 (peroxisomal biogenesis factor 6)
- PIEZO2 (piezo type mechanosensitive ion channel component 2)
- RAD21 (RAD21 cohesin complex component)
- RBM10 (RNA binding motif protein 10)
- RIN2 (Ras and Rab interactor 2)
- RNU4ATAC (RNA, U4atac small nuclear)
- ROR2 (ROR family WNT receptor 2)
- RPS6KA3 (ribosomal protein S6 kinase A3)
- SETBP1 (SET binding protein 1)
- SIX6 (SIX homeobox 6)
- SLC16A2 (solute carrier family 16 member 2)
- SMARCA4 (SWI/SNF related BAF chromatin remodeling complex subunit ATPase 4)
- SMARCB1 (SWI/SNF related BAF chromatin remodeling complex subunit B1)
- SMARCE1 (SWI/SNF related BAF chromatin remodeling complex subunit E1)
- SMC1A (structural maintenance of chromosomes 1A)
- SMC3 (structural maintenance of chromosomes 3)
- SMOC1 (SPARC related modular calcium binding 1)
- SOX11 (SRY-box transcription factor 11)
- TBX2 (T-box transcription factor 2)
- TBX4 (T-box transcription factor 4)
- TCF12 (transcription factor 12)
- TCF4 (transcription factor 4)
- TFAP2A (transcription factor AP-2 alpha)
- TNNI2 (troponin I2, fast skeletal type)
- TNNT3 (troponin T3, fast skeletal type)
- TPM2 (tropomyosin 2)
- TRPS1 (transcriptional repressor GATA binding 1)
- TWIST1 (twist family bHLH transcription factor 1)
- UBA1 (ubiquitin like modifier activating enzyme 1)
- UBR1 (ubiquitin protein ligase E3 component n-recognin 1)
- VPS13B (vacuolar protein sorting 13 homolog B)
- WNT7A (Wnt family member 7A)
- XYLT1 (xylosyltransferase 1)

Gene set: single transverse palmar crease
The distal and proximal transverse palmar creases are merged into a single transverse palmar crease. (Human Phenotype Ontology, HP_0000954)
Link: http://compbio.charite.de/hpoweb/showterm?id=HP:0000954
